PMC6606589-41467 2019 10756 MOESM5 ESM.xlsx-Astrocyte Up-Index
Homo sapiens, Enrichr library Rummagene signatures

Study: PMC6606589
Set type: gene sets mined from supplementary tables of open-access papers
Resource: https://rummagene.com/

Labelled up (44):
ANO4, ASIC2, AURKAIP1, B4GALT6, BMS1, CCDC62, CCP110, CHN2, CLASP2, CREB5, CSMD3, CTNNA3, CYP27A1, DOCK5, EDIL3, ELMO1, ENO4, FIG4, GK5, GLS, KLHL42, LGR5, LRRC4C, MAN2A1, MDGA2,
MON2, PCDH9, PDS5B, PEX5L, PPP6C, PSEN1, RAB30, RAB3GAP1, RAB5A, RHOU, SLC24A2, SLCO3A1, ST18, TMEM144, TTLL7, UBE2J2, VSTM2B, WASHC5, YTHDC2
